Leptin
Homo sapiens, NetPath, ConsensusPathDB

Genes (62):
- ACACB (acetyl-CoA carboxylase beta)
- AKT1 (AKT serine/threonine kinase 1)
- CDK5 (cyclin dependent kinase 5)
- CFL2 (cofilin 2)
- CHUK (component of inhibitor of nuclear factor kappa B kinase complex)
- CRP (C-reactive protein)
- EGFR (epidermal growth factor receptor)
- EIF4E (eukaryotic translation initiation factor 4E)
- EIF4EBP1 (eukaryotic translation initiation factor 4E binding protein 1)
- ERBB2 (erb-b2 receptor tyrosine kinase 2)
- ESR1 (estrogen receptor 1)
- FOXO1 (forkhead box O1)
- FYN (FYN proto-oncogene, Src family tyrosine kinase)
- GNAQ (G protein subunit alpha q)
- GRB2 (growth factor receptor bound protein 2)
- GSK3A (glycogen synthase kinase 3 alpha)
- GSK3B (glycogen synthase kinase 3 beta)
- IGF1R (insulin like growth factor 1 receptor)
- IKBKB (inhibitor of nuclear factor kappa B kinase subunit beta)
- IKBKG (inhibitor of nuclear factor kappa B kinase regulatory subunit gamma)
- IRS1 (insulin receptor substrate 1)
- IRS2 (insulin receptor substrate 2)
- IRS4 (insulin receptor substrate 4)
- ITGB5 (integrin subunit beta 5)
- JAK1 (Janus kinase 1)
- JAK2 (Janus kinase 2)
- JAK3 (Janus kinase 3)
- KHDRBS1 (KH RNA binding domain containing, signal transduction associated 1)
- LEP (leptin)
- LEPR (leptin receptor)
- LIMK1 (LIM domain kinase 1)
- MAPK1 (mitogen-activated protein kinase 1)
- MAPK14 (mitogen-activated protein kinase 14)
- MAPK3 (mitogen-activated protein kinase 3)
- MAPK8 (mitogen-activated protein kinase 8)
- NCOA1 (nuclear receptor coactivator 1)
- NFKBIA (NFKB inhibitor alpha)
- NOS3 (nitric oxide synthase 3)
- PDE3A (phosphodiesterase 3A)
- PIK3R1 (phosphoinositide-3-kinase regulatory subunit 1)
- PIK3R2 (phosphoinositide-3-kinase regulatory subunit 2)
- PLCG1 (phospholipase C gamma 1)
- PLCG2 (phospholipase C gamma 2)
- PRKAA1 (protein kinase AMP-activated catalytic subunit alpha 1)
- PRKAA2 (protein kinase AMP-activated catalytic subunit alpha 2)
- PRKCD (protein kinase C delta)
- PRKCE (protein kinase C epsilon)
- PTK2 (protein tyrosine kinase 2)
- PTPN11 (protein tyrosine phosphatase non-receptor type 11)
- RPS6 (ribosomal protein S6)
- RPS6KA2 (ribosomal protein S6 kinase A2)
- RPS6KB1 (ribosomal protein S6 kinase B1)
- RUNX2 (RUNX family transcription factor 2)
- SH2B1 (SH2B adaptor protein 1)
- SHC1 (SHC adaptor protein 1)
- SLC2A4 (solute carrier family 2 member 4)
- SOCS3 (suppressor of cytokine signaling 3)
- SOCS7 (suppressor of cytokine signaling 7)
- SP1 (Sp1 transcription factor)
- SRC (SRC proto-oncogene, non-receptor tyrosine kinase)
- STAT1 (signal transducer and activator of transcription 1)
- STAT3 (signal transducer and activator of transcription 3)
